Organism: Xenopus laevis
Source: Alliance of Genome Resources disease annotations
Evidence codes: IEA electronic annotation

Associated genes (11):
- bmp4.S (bone morphogenetic protein 4 S homeolog): marker via orthology, IEA based on BMP4 (Hsa)
- flna.S (filamin A S homeolog): marker via orthology, IEA based on FLNA (Hsa)
- mmp9.2.L (matrix metallopeptidase 9 gene 2 L homeolog): marker via orthology, IEA based on MMP9 (Hsa)
- tsc1.L (TSC complex subunit 1 L homeolog): implicated via orthology, IEA based on TSC1 (Hsa)
- mmp9.2.S (matrix metallopeptidase 9 gene 2 S homeolog): marker via orthology, IEA based on MMP9 (Hsa)
- bmp4.L (bone morphogenetic protein 4 L homeolog): marker via orthology, IEA based on BMP4 (Hsa)
- tsc1.S (TSC complex subunit 1 S homeolog): implicated via orthology, IEA based on TSC1 (Hsa)
- flna.L (filamin A L homeolog): marker via orthology, IEA based on FLNA (Hsa)
- tsc2.L (TSC complex subunit 2 L homeolog): marker via orthology, IEA based on TSC2 (Hsa)
- mmp9.S (matrix metallopeptidase 9 gene 1 S homeolog): marker via orthology, IEA based on MMP9 (Hsa)
- tsc2.S (TSC complex subunit 2 S homeolog): marker via orthology, IEA based on TSC2 (Hsa)

Further genes annotated to more specific terms (2):
ifng.L ifng.S

Disease: tuberous sclerosis
A hamartoma syndrome that is characterized by the growth of numerous noncancerous tumors in many parts of the body.
Identifier: DOID:13515
Synonyms: adenoma sebaceum; Bourneville's Disease; Bourneville's Syndrome; Bourneville disease; Bourneville phacomatosis; Bourneville phakomatosis
Parent terms: is a autosomal dominant disease; is a hamartoma syndrome; is a Multiple Primary Neoplasms; is a Nervous System Heredodegenerative Disorders; is a Neurocutaneous Syndromes; is a Malformations of Cortical Development, Group I; is a Hereditary Neoplastic Syndromes
Child terms with annotated genes: tuberous sclerosis 1 (2); tuberous sclerosis 2 (4)
